Compound: BROMACIL
Species: Homo sapiens
Database: DSigDB
Evidence: PubChem bioassay activity

Targets (1):
- AHR (aryl hydrocarbon receptor): AhR Potency (uM) 21.6679 uM
